# PCSK9-AnxA2 complex

Organism: Mus musculus
Source: Gene Ontology annotations
Aspect: cellular component
Evidence codes: IEA electronic annotation; ISO sequence orthology; ISS sequence or structural similarity

A protein complex consisting of the serine protease PCSK9 (proprotein convertase subtilisin/kexin-9) and annexin A2 (AnxA2).

Genes annotated directly (2):
- Anxa2 (annexin A2): part of, ISS; IEA; ISO
- Pcsk9 (proprotein convertase subtilisin/kexin type 9): part of, ISS; IEA; ISO

Identifier: GO:1990667
Synonyms: PCSK9-Annexin A2 complex; PCSK9.AnxA2 complex; PCSK9:ANXA2 complex
Parent terms: is a protein-containing complex
